Transcription factor: THAP6 (THAP domain containing 6)
Species: Homo sapiens
Database: ChEA3 tissue library, ovary
Content: genes co-expressed with the factor in samples of this tissue

Co-expressed genes (300):
ALG14, CFAP69, RP11-38O23.4, ZBTB8A, RP11-44M6.3, CA14, AL023806.1, CDC73, OPHN1, BCO2, PLEKHD1, FAM177A1, PGBD4, AC009060.2, C4orf36, AC073333.1, L2HGDH, DYNC2LI1, SERF1A, HNRNPA1P54, CLEC7A, SCGB3A2, ZNF544, AP4S1, USP33,
PCBD2, TMEM182, SSTR2, MTCO1P25, TARS3, TERB1, FSAF1, PABPC1P11, AP1S3, ZNF549, FAM47E, LARP7, ZNF674, MORC4, PCDHB1, PRR19, SPATA7, LRTOMT, ASB3, MTFMT, ITK, FBXL2, ZNF670-ZNF695, HTN1, ADAMTSL3,
FRMPD1, LCLAT1, TMEM170A, AC073065.3, ZNF26, TRIM7, BLOC1S6, REXO1L1P, NOPCHAP1, NIM1K, ZNF66, TMEM45A, TMEM213, ZCCHC8, GMFB, TBC1D8B, AL049794.1, WHAMMP3, NUPR1, REPS2, SLFN12L, RRP15, CTB-167G5.6, TOGARAM2, SLC25A45,
CYB5R5, PEX5L, LRRC57, ODF2L, SAG, ZNF383, CEP57L1, LILRA2, TMEM78, ZNF480, GJD4, RP5-828K20.1, ZNF527, APOBEC3D, RP5-1198O20.5, CLN5, RPAP2, TEX9, PHKB, SNRPD1, CFLAR, TRIM22, NEGR1, RP11-635O16.1, RPL23AP34,
KYAT3, ZC3H8, METTL2B, GPR137C, ABCB10P1, ZNF676, TBX6, ENO1P2, PPP1R14BP2, RP11-111M22.2, KLLN, LRRC74BNL, ATXN3, PDE6A, CNOT2, UTY, RP11-454F8.2, ORC4, CTD-2057J6.2, ZNF667, DNTTIP2, DMAC2L, COL6A4P2, AL365202.1, RAC1P6,
AC112198.1, RBM22P1, ASTN2, SPATA3, MYLK3, ZNF121, SLC25A16, DPPA4, IGBP1P3, RP11-206P5.1, CNOT7P2, DSTNP4, MIPOL1, RAB33B, LYPD5, OR10AB1P, ALOX12P1, RP11-277I20.3, HSH2D, MPV17L, ZNF506, PABIR3, ALG11, AC005255.6, OR7E94P,
SLC38A6, SUGT1P2, RPL23AP93, MTRFR, LRRC69, WDPCP, SEC14L6, TRNT1, HELB, GAPDHP75, NCALD, CCDC122, MRLN, FOXR2, OR51G2, RP11-261C10.8, NAT8B, TIGD1, KPNA5, USP8, NOC2LP2, AC009274.6, ACE3P, ENO1P3, TNPO1P3,
P2RX4, ZNF835, RAD51D, LILRB5, NPAP1P2, GJD2, SLC35E3, RP11-96L14.7, FSIP2, MTHFD2P1, IGBP1P5, RP11-307A17.2, NANOG, ZNF546, GABRP, NPM1P40, TCTN1, MRPL48P1, SLC19A3, METTL8, DEFA10P, HMGB3P8, ARHGAP28, ZSCAN12, TPH2,
ZNF19, BTBD7P1, RPGRIP1L, RP11-814E24.1, MRPS33, AC008072.1, BAIAP2L1, SULT1B1, FAM184A, RHOT1P1, POC1B, KRT18P57, FAM241A, TMEM212, TOR1AIP1, OR7E101P, SLC6A3, FSCB, MSNP1, ZNF141, EIF4A1P8, VN1R1, NEDD4, MAN1C1, ZNF669,
CDKL5, FBXW10, AC074141.1, ZNF773, CNTNAP3P1, PGAM1P11, NDUFV3, SYN3, FAM221A, DUX4L51, CCDC163, RNF125, OSTCP1, FAM9C, CRYZL1, OR2AT4, TPTEP1, GDPGP1, PDHX, ABHD18, KLRD1, MAB21L3, PDILT, SLITRK5, PRR23C,
RP11-382D8.5, HYKK, PIPSL, KDSR, CCDC144A, KIAA1328, KCNK6, HEPACAM, CFAP251, AC110926.4, MYO15A, PHKA1P1, TRIM72, CCDC90B, POU2F3, ADAM32, BNIP3P41, RNF138P1, CEP43, CFL1P2, CTB-134H23.3, SPMIP8, SAYSD1, PCDHA4, HNRNPA1P68,
SLC7A14, FUT2, GPR83, ADAMTS4, AS3MT, GNRHR2, TTC23, SLC24A2, ZNF611, SLC4A1, CFAP97D1, RP11-611L7.2, PDCD6IPP2, OR7D2, GPM6A, ALG9, SCAF11, KIF4B, ZNF532, RPL23AP32, RFT1, DUSP28, CSNK1A1, NAV3, ZC3H11D
